Organism: Rattus norvegicus
Source: Gene Ontology annotations
Aspect: molecular function
Evidence codes: IBA biological aspect of ancestor; IDA direct assay; IEA electronic annotation; ISO sequence orthology

Genes annotated directly (4):
- Npy5r: enables, IDA PMID:8824284; IBA; IEA; ISO
- Npy4r: enables, IBA; ISO
- Npy2r: enables, IEA; ISO
- Npy1r: enables, IBA; ISO

GO term: peptide YY receptor activity
Combining with gut peptide YY to initiate a change in cell activity.
Identifier: GO:0001601
Parent terms: is a neuropeptide Y receptor activity
